# osseous

Organism: Homo sapiens
Source: Harmonizome dataset GeneRIF Biological Term Annotations
Set type: biological term
Association: gene-biological term associations from literature-supported statements describing functions of genes
Measurement: association by literature curation

The hard form of connective tissue that constitutes the majority of the skeleton of most vertebrates; it consists of an organic component (the cells and matrix) and an inorganic, or mineral, component; the matrix contains a framework of collagenous fibers and is impregnated with the mineral component, chiefly calcium phosphate (85 per cent) and calcium carbonate (10 per cent), which imparts the quality of rigidity to bone. (BRENDA Tissue and Enzyme Source Ontology, BTO_0000140)

Genes (14):
- RUNX2 (RUNX family transcription factor 2)
- MIR34C (microRNA 34c)
- AREG (amphiregulin)
- CLEC11A (C-type lectin domain containing 11A)
- TP53 (tumor protein p53)
- MMP13 (matrix metallopeptidase 13)
- NF1 (neurofibromin 1)
- GNAS (GNAS complex locus)
- NR4A3 (nuclear receptor subfamily 4 group A member 3)
- PDGFRB (platelet derived growth factor receptor beta)
- IL11 (interleukin 11)
- IL6 (interleukin 6)
- EWSR1 (EWS RNA binding protein 1)
- TNFSF11 (TNF superfamily member 11)
